Organism: Homo sapiens
Source: Enrichr library PheWeb 2019
Set type: genes mapped to variants associated with a trait
Resource: http://pheweb.sph.umich.edu/

Genes (21):
- AC005544.1
- API5 (apoptosis inhibitor 5)
- C7orf57 (chromosome 7 open reading frame 57)
- CACNG1 (calcium voltage-gated channel auxiliary subunit gamma 1)
- CACNG4 (calcium voltage-gated channel auxiliary subunit gamma 4)
- DAOA (D-amino acid oxidase activator)
- DISC1 (DISC1 scaffold protein)
- FAT1 (FAT atypical cadherin 1)
- HELZ (helicase with zinc finger)
- HUS1 (HUS1 checkpoint clamp component)
- MCTP1 (multiple C2 and transmembrane domain containing 1)
- MYO5A (myosin VA)
- NCOR2 (nuclear receptor corepressor 2)
- NMUR2 (neuromedin U receptor 2)
- NPY (neuropeptide Y)
- OR2L13 (olfactory receptor family 2 subfamily L member 13)
- PKD1L1 (polycystin 1 like 1, transient receptor potential channel interacting)
- PRKAR1B (protein kinase cAMP-dependent type I regulatory subunit beta)
- RP1-241P17.4
- RPS6KC1 (ribosomal protein S6 kinase C1)
- USP37 (ubiquitin specific peptidase 37)

Gene list: Arrhythmia (cardiac) NOS
